microRNA set: positive regulation of interleukin-10 production (GO:0032733)
Species: Mus musculus
Database: miEAA, GO Annotations indirect mature

microRNAs (95):
- mmu-miR-466q
- mmu-miR-181a-5p
- mmu-miR-1187
- mmu-miR-129-5p
- mmu-miR-466a-5p
- mmu-miR-466j
- mmu-miR-216b-5p
- mmu-miR-466p-3p
- mmu-miR-3097-5p
- mmu-miR-16-5p
- mmu-miR-466h-5p
- mmu-miR-466b-3p
- mmu-miR-93-5p
- mmu-miR-125a-5p
- mmu-miR-466e-5p
- mmu-miR-211-5p
- mmu-miR-30a-5p
- mmu-miR-331-5p
- mmu-miR-7b-5p
- mmu-miR-466e-3p
- mmu-miR-362-5p
- mmu-miR-203-3p
- mmu-miR-743b-3p
- mmu-miR-216a-5p
- mmu-miR-1b-5p
- mmu-miR-694
- mmu-miR-106b-5p
- mmu-miR-297b-3p
- mmu-let-7i-5p
- mmu-miR-466c-3p
- mmu-miR-466a-3p
- mmu-let-7b-5p
- mmu-miR-34a-5p
- mmu-miR-466n-5p
- mmu-miR-1930-5p
- mmu-miR-669f-3p
- mmu-miR-541-5p
- mmu-miR-466k
- mmu-miR-212-3p
- mmu-miR-329-3p
- mmu-miR-467g
- mmu-miR-146a-5p
- mmu-miR-1198-5p
- mmu-miR-362-3p
- mmu-miR-1a-3p
- mmu-miR-181b-5p
- mmu-miR-125b-5p
- mmu-miR-743a-3p
- mmu-miR-410-5p
- mmu-miR-182-5p
- mmu-miR-5098
- mmu-miR-466n-3p
- mmu-miR-20a-5p
- mmu-miR-466m-3p
- mmu-miR-297c-5p
- mmu-let-7e-5p
- mmu-miR-466i-5p
- mmu-miR-188-5p
- mmu-miR-297b-5p
- mmu-miR-142a-5p
- mmu-miR-875-3p
- mmu-miR-24-3p
- mmu-miR-466o-3p
- mmu-miR-124-3p
- mmu-miR-669m-3p
- mmu-miR-98-5p
- mmu-miR-17-5p
- mmu-miR-205-5p
- mmu-miR-466f-3p
- mmu-miR-20b-5p
- mmu-miR-290a-5p
- mmu-miR-5101
- mmu-miR-142a-3p
- mmu-miR-204-5p
- mmu-miR-669m-5p
- mmu-miR-425-5p
- mmu-miR-223-3p
- mmu-miR-297a-5p
- mmu-miR-466p-5p
- mmu-miR-511-3p
- mmu-miR-292a-5p
- mmu-miR-466d-5p
- mmu-let-7a-5p
- mmu-miR-466l-5p
- mmu-miR-501-5p
- mmu-miR-466m-5p
- mmu-miR-376b-3p
- mmu-miR-106a-5p
- mmu-miR-466d-3p
- mmu-miR-3086-3p
- mmu-miR-3103-3p
- mmu-miR-692
- mmu-miR-27a-3p
- mmu-miR-5116
- mmu-miR-3969
